GO term: response to interferon-alpha
Species: Canis lupus familiaris
Database: Gene Ontology annotations
Description: Any process that results in a change in state or activity of a cell or an organism (in terms of movement, secretion, enzyme production, gene expression, etc.) as a result of an interferon-alpha stimulus. Interferon-alpha is a type I interferon.
Identifier: GO:0035455
Synonyms: response to leukocyte interferon; response to lymphoblast interferon; response to lymphoblastoid interferon
Parent terms: is a response to cytokine
Child terms with annotated genes: cellular response to interferon-alpha (3)
Aspect: biological process
Evidence codes: IBA biological aspect of ancestor; IEA electronic annotation

Genes annotated directly (2):
- ADAR (adenosine deaminase RNA specific): involved in, IEA
- IFNAR2 (interferon alpha and beta receptor subunit 2): involved in, IEA

Genes annotated directly: involved in, IBA; IEA (12):
A0A8I3NJ60, A0A8I3QW15, A0A8I3S6W3, A0A8I3S711, A0A8I3SC01, LOC119864110, LOC119864112, LOC119864113, LOC119864114, LOC475935, LOC483396, LOC606890

Further genes annotated to more specific terms (3):
GAS6, GATA3, PDE12
